GO term: trans-Golgi network membrane
Species: Caenorhabditis elegans
Database: Gene Ontology annotations
Description: The lipid bilayer surrounding any of the compartments that make up the trans-Golgi network.
Identifier: GO:0032588
Synonyms: trans Golgi network membrane
Parent terms: is a organelle membrane; part of trans-Golgi network
Aspect: cellular component
Evidence codes: IBA biological aspect of ancestor; IEA electronic annotation

Genes annotated directly (1):
- Y45G5AM.9 (Aftiphilin clathrin-binding box domain-containing protein;Clathrin_bdg domain-containing protein;Transcription factor): is active in, IBA | located in, IEA

Genes annotated directly: is active in, IBA (4):
- F54C8.7 (AH domain-containing protein)
- scm-1 (Secretory carrier-associated membrane protein)
- T19A6.1 (PQ-loop repeat-containing protein 1)
- Y57G11C.22 (PRKCA-binding protein)
